Gene set: integrity
Species: Homo sapiens
Database: Harmonizome dataset GeneRIF Biological Term Annotations
Set type: biological term
Association: gene-biological term associations from literature-supported statements describing functions of genes
Measurement: association by literature curation

Genes (575):
A2M, ABI1, ACAD9, ACTB, ACVRL1, ADRB2, AGER, AGR2, AGTR1, AJAP1, AKAP1, AKAP9, AKT1, ANGPT1, ANGPT2, ANXA7, APC, APOC1, APOE, APOL2, APP, AQP3, AQP4, ARF1, ARF3,
ARF4, ARHGAP17, ARHGAP26, ARL2, ARPC1B, ARRB2, ARVCF, ASCL1, ATAD5, ATM, ATP13A2, ATP1B1, ATR, ATRX, AURKA, BABAM1, BABAM2, BAD, BANF1, BCCIP, BCL2, BDNF, BID, BLM, BMP6,
BMP7, BRCA1, BRCA2, BRCC3, BRIP1, BUB1, CACNA1C, CACNA1H, CACNA2D2, CADM1, CALU, CASS4, CAT, CAV3, CCAR2, CCDC47, CCDC8, CCDC88A, CCL2, CCL4, CCN3, CCN6, CCND1, CCNF, CCNK,
CCP110, CCR5, CD177, CD209, CD28, CDC20, CDC25B, CDCA8, CDH1, CDH13, CDH16, CDH2, CDH3, CDH5, CDK1, CDK2, CDK9, CDKN1A, CDKN2A, CDKN2D, CDSN, CENPA, CENPE, CEP131, CEP57,
CEP72, CFTR, CHD3, CHD4, CHEK1, CHEK2, CINP, CKAP5, CKMT1B, CLASP1, CLASP2, CLDN1, CLDN2, CLDN3, CLDN5, CLDN6, CLU, CNOT2, CNTROB, COL18A1, COL1A1, COL3A1, COMT, CPAP, CREB1,
CRP, CRYAA, CRYAB, CSF2, CTC1, CTNNB1, CTSE, CTSG, CUL7, CXADR, CXCL12, CXCL8, CXCR4, CYBB, DCLRE1B, DCTN1, DDR1, DDX39A, DEK, DICER1, DMD, DNM1L, DNMT1, DOCK8, DOK7,
DSG1, DSG2, DSP, DYNLL1, DYSF, E2F1, ECM1, EDIL3, EGFR, EIF2AK2, ELANE, ELAVL1, EMD, EP300, EPB41, EPCAM, EPHA2, EPN1, EPPK1, EPS8, ERBB2, ERBB4, ERCC1, ERCC4, ERP29,
EXO1, EZR, F10, F11R, F13A1, F2R, F2RL1, FAAP24, FAS, FBXL4, FBXO5, FBXW7, FERMT1, FGF2, FGF7, FH, FLG, FLT1, FSCN1, FUS, GDNF, GEN1, GGA1, GIMAP5, GJB2,
GMNN, GNAI2, GNAQ, GNB5, GORASP2, GP1BA, GRAP2, GRIN1, GRIN2A, GRIN2B, GSTM1, GTF2E1, GUCY2C, GZMB, H2AX, H3-3A, HABP2, HASPIN, HAUS1, HAUS8, HDAC1, HDAC2, HDAC3, HDAC6, HFE,
HFM1, HGF, HIF1A, HMGA2, HMGB1, HMMR, HNRNPA1, HOXA13, HPD, HSCB, HSP90AA1, HSPA1A, HSPA2, HSPA4, HSPA5, HTR2A, HTR7, ICAM1, ICAM3, ICOSLG, IFNG, IGF1, IL13, IL15, IL1B,
IL22, IL6, INO80, IPMK, IQGAP1, IRF3, ITGA2B, ITGA3, ITGA8, ITGAL, ITGB1, ITGB2, ITGB3, ITGB4, ITPRID2, JAK1, JAM3, JUP, KAT2A, KCNJ15, KDM2A, KEAP1, KIF2C, KIF5B, KIN,
KIT, KLF2, KLF4, KLK5, KMT2E, KNL1, KRIT1, KRT18, KRT8, KRT9, LAMA3, LAMB3, LARP7, LCK, LCP2, LEP, LEPR, LGALS1, LGALS8, LIG3, LMNA, LPAR6, LRATD1, LRRCC1, MAP1S,
MAP2K1, MAP2K2, MAPK1, MAPK7, MAPK8, MAPT, MBL2, MCL1, MCM10, MCOLN1, MCPH1, MDC1, MDM2, ME3, MECOM, MET, MINK1, MIR1-1, MIR145, MIR155, MLH1, MMP17, MMP3, MORC2, MPG,
MPO, MSRB2, MT-ATP6, MT-ND1, MTA2, MTHFR, MTOR, MUS81, MYBL2, MYC, MYH2, MYO1E, MYO6, MYPN, NAPA, NBN, NCSTN, NEIL2, NEXN, NFE2L1, NFE2L2, NIN, NKX3-1, NOD1, NOS3,
NOTCH1, NOXA1, NPHS1, NPHS2, NPM1, NPPB, NPTX1, NRG1, NTN1, NTRK2, NTRK3, NUAK2, NUMA1, NUTF2, OBSL1, ODAM, OGFR, OGG1, OLIG2, OPA1, OPTN, ORM1, PAFAH1B1, PANX1, PARK7,
PARL, PARP1, PARP3, PCDH1, PDCD10, PDGFA, PDPK1, PEA15, PEBP1, PECAM1, PGR, PHB1, PHB2, PHLPP1, PHLPP2, PI3, PI4KA, PIK3CA, PIM1, PINK1, PINX1, PLA2G2A, PLA2G6, PLCB1, PLEC,
PLK1, PMAIP1, PMS2, PNPLA6, PODXL, POLB, POLG, POLL, POT1, PPARG, PPARGC1A, PPHLN1, PPL, PPM1D, PPP2R5A, PRDM16, PRDX1, PRDX6, PRF1, PRKCB, PRKCD, PRKCZ, PRKD1, PRKD3, PRKN,
PRM2, PRNP, PROC, PROK1, PROK2, PRTN3, PSEN1, PSMB5, PSME3, PTEN, PTK2, PTPA, PTPN11, PTPRA, PTPRU, PXN, PYY, RAB11FIP3, RAB30, RAC1, RAD50, RAD51AP1, RAD52, RAD9A, RAP1GAP,
RAPGEF2, RAPGEF3, RAPGEF4, RASSF1, RBBP8, RECQL4, RELA, REST, RHEB, RHOA, RHOG, RINT1, RIPK1, RLN2, RMI1, RNASE2, RNASE3, RNF168, RNF8, ROBO4, ROCK1, ROCK2, RPA1, RPA4, RPL11,
RPS6KA1, RRAS, RRM1, RXFP1, S1PR1, SASS6, SCD, SDC1, SELPLG, SENP2, SEPTIN12, SERPING1, SFTPD, SGTA, SH3PXD2A, SH3PXD2B, SIAH2, SIL1, SIM2, SIX3, SLC19A2, SLC1A2, SLC25A1, SLC4A1, SLIT2,
SLURP1, SMC1A, SMC5, SMC6, SMU1, SNCA, SNCG, SOCS3, SOD1, SOD2, SOX10, SPAG5, SPG11, SPTAN1, SPTBN2, SREBF2, STK3, STK4, SYK, SYMPK, SYNM, TARDBP, TBCD, TBK1, TERF1,
TERF2IP, TERT, TF, TFF3, TGFB1, TGFBR2, TIMELESS, TJP1, TLK1, TLN1, TLR2, TLR4, TMEM43, TNF, TNFAIP3, TNXB, TOP3A, TOPBP1, TP53, TP53BP2, TP53INP2, TP63, TPT1, TRAF6, TRB,
TRIM32, TTC28, TUBB3, TWNK, TYMS, UBC, UBE2M, UIMC1, ULBP2, USB1, USP47, VDR, VEGFA, VIM, VPS13B, VWA1, WASL, WEE1, WNT5A, WRN, WT1, XRCC1, YAP1, ZFPL1, ZNF804A
